# SALE

Organism: Homo sapiens
Source: Harmonizome dataset CCLE Cell Line Gene CNV Profiles
Set type: cell line
Association: gene-cell line associations by copy number variation of gene across cell lines
Measurement: copy number variation by microarray

cell line derived from lung (Cancer Cell Line Encyclopedia)

High copy number (18):
BMPR1B, PRSS46P, FGGY, LOC642423, TATDN2, ZNF718, UNC5C, LCA5, PRSS45P, SCAPER, GRHL2, CAMTA1, C16orf82, PCDHA10, USP17L4, SERHL2, PTEN, PTCH1

Low copy number (94):
- CHST7 (carbohydrate sulfotransferase 7)
- NLRP8 (NLR family pyrin domain containing 8)
- ZNF577 (zinc finger protein 577)
- REG1A (regenerating family member 1 alpha)
- LINC00299 (long independently transcribed non-coding RNA 299)
- LINC00658 (long independently transcribed non-coding RNA 658)
- CHFR (checkpoint with forkhead and ring finger domains)
- SLC9A7 (solute carrier family 9 member A7)
- SLFN13 (schlafen family member 13)
- MIR320D2 (microRNA 320d-2)
- MIR5692A1 (microRNA 5692a-1)
- KPLCE (KPRP N-terminal and LCE C-terminal like protein)
- IQCK (IQ motif containing K)
- SYK (spleen associated tyrosine kinase)
- TAOK2 (TAO kinase 2)
- REEP1 (receptor accessory protein 1)
- ENOX1 (ecto-NOX disulfide-thiol exchanger 1)
- NXPH1 (neurexophilin 1)
- TRPM8 (transient receptor potential cation channel subfamily M member 8)
- ADAMTS17 (ADAM metallopeptidase with thrombospondin type 1 motif 17)
- SCD5 (stearoyl-CoA desaturase 5)
- CDH7 (cadherin 7)
- ARHGEF12 (Rho guanine nucleotide exchange factor 12)
- EIF2D (eukaryotic translation initiation factor 2D)
- SLC2A14 (solute carrier family 2 member 14)
- IP6K3 (inositol hexakisphosphate kinase 3)
- CD101 (CD101 molecule)
- HIVEP3 (HIVEP zinc finger 3)
- AKIRIN1 (akirin 1)
- TSPAN11 (tetraspanin 11)
- NPHP1 (nephrocystin 1)
- LINC00298 (long intergenic non-protein coding RNA 298)
- CARMIL1 (capping protein regulator and myosin 1 linker 1)
- LOC643733
- SLC15A5 (solute carrier family 15 member 5)
- AADAC (arylacetamide deacetylase)
- OR2L13 (olfactory receptor family 2 subfamily L member 13)
- ARHGAP6 (Rho GTPase activating protein 6)
- SLC38A8 (solute carrier family 38 member 8)
- NPHP4 (nephrocystin 4)
- SPECC1L (sperm antigen with calponin homology and coiled-coil domains 1 like)
- GRAMD1C (GRAM domain containing 1C)
- SULT1A3 (sulfotransferase family 1A member 3)
- SLX1B-SULT1A4 (SLX1B-SULT1A4 readthrough (NMD candidate))
- SULT1A4 (sulfotransferase family 1A member 4)
- SLX1A-SULT1A3 (SLX1A-SULT1A3 readthrough (NMD candidate))
- BOLA2B (bolA family member 2B)
- LOC613038
- SLX1B (structure-specific endonuclease subunit SLX1B)
- LOC388242
- LOC606724 (coronin 1A pseudogene)
- SLX1A (structure-specific endonuclease subunit SLX1A)
- BOLA2 (bolA family member 2)
- TAF1C (TATA-box binding protein associated factor, RNA polymerase I subunit C)
- THSD7A (thrombospondin type 1 domain containing 7A)
- SNORA38 (small nucleolar RNA, H/ACA box 38)
- BAG6 (BAG cochaperone 6)
- SMG1P2 (SMG1 pseudogene 2)
- ATP1A4 (ATPase Na+/K+ transporting subunit alpha 4)
- PRRC2A (proline rich coiled-coil 2A)
- CCHCR1 (coiled-coil alpha-helical rod protein 1)
- LIPK (lipase family member K)
- COL23A1 (collagen type XXIII alpha 1 chain)
- CHKB-CPT1B (CHKB-CPT1B readthrough (NMD candidate))
- CPT1B (carnitine palmitoyltransferase 1B)
- LOC100505718
- SLC1A7 (solute carrier family 1 member 7)
- JARID2 (jumonji and AT-rich interaction domain containing 2)
- PTCHD1-AS (PTCHD1 and PHEX antisense RNA)
- HMGCS2 (3-hydroxy-3-methylglutaryl-CoA synthase 2)
- CLDN14 (claudin 14)
- NLRP11 (NLR family pyrin domain containing 11)
- MB21D2 (Mab-21 domain containing 2)
- DOCK8 (dedicator of cytokinesis 8)
- RNU6-71P (RNA, U6 small nuclear 71, pseudogene)
- COL18A1 (collagen type XVIII alpha 1 chain)
- ADAD2 (adenosine deaminase domain containing 2)
- TENM2 (teneurin transmembrane protein 2)
- LINC01387 (long independently transcribed non-coding RNA 1387)
- ZNF385D (zinc finger protein 385D)
- GRIA3 (glutamate ionotropic receptor AMPA type subunit 3)
- GRM7 (glutamate metabotropic receptor 7)
- TEC (tec protein tyrosine kinase)
- ELMO1 (engulfment and cell motility 1)
- SPACA5 (sperm acrosome associated 5)
- SPACA5B (sperm acrosome associated 5B)
- MAGI2 (membrane associated guanylate kinase, WW and PDZ domain containing 2)
- GSG1L (GSG1 like)
- PRKG1 (protein kinase cGMP-dependent 1)
- CGNL1 (cingulin like 1)
- NCALD (neurocalcin delta)
- DUBR (DPPA2 upstream binding RNA)
- FARS2 (phenylalanyl-tRNA synthetase 2, mitochondrial)
- LIPC (lipase C, hepatic type)
